metanephric loop of Henle development
Sus scrofa, Gene Ontology annotations

The process whose specific outcome is the progression of the metanephric loop of Henle over time, from its formation to the mature structure. The metanephric loop of Henle is a metanephric nephron tubule that connects the proximal convoluted tubule to the distal convoluted tubule in the metanephros.

Identifier: GO:0072236
Synonyms: metanephric intermediate tubule development
Parent terms: is a loop of Henle development; is a metanephric nephron tubule development
Child terms with annotated genes: metanephric ascending thin limb development (3); metanephric descending thin limb development (1)
Aspect: biological process
Evidence codes: IEA electronic annotation; ISS sequence or structural similarity

Genes annotated directly (1):
- POU3F3 (POU class 3 homeobox 3): involved in, IEA; ISS

Further genes annotated to more specific terms (3):
- AQP1 (aquaporin 1)
- PKD1 (polycystin 1, transient receptor potential channel interacting)
- UMOD (uromodulin)
